Disease: Central retinal vessel vascular tortuosity
Species: Homo sapiens
Database: DisGeNET, all sources
UMLS: C4021569
Class: Finding

Score 0.1 to 0.3 (11):
- MT-ATP6 (mitochondrially encoded ATP synthase 6)
- MT-CO3 (mitochondrially encoded cytochrome c oxidase III)
- MT-CYB (mitochondrially encoded cytochrome b)
- MT-ND1 (mitochondrially encoded NADH dehydrogenase 1)
- MT-ND2 (mitochondrially encoded NADH dehydrogenase 2)
- MT-ND4 (mitochondrially encoded NADH dehydrogenase 4)
- MT-ND4L (mitochondrially encoded NADH 4L dehydrogenase)
- MT-ND5 (mitochondrially encoded NADH dehydrogenase 5)
- MT-ND6 (mitochondrially encoded NADH dehydrogenase 6)
- NEK1 (NIMA related kinase 1)
- SELENOI (selenoprotein I)
